Gene list: GOBP_PYRIMIDINE_NUCLEOTIDE_BIOSYNTHETIC_PROCESS
Species: Mus musculus
Database: MSigDB 2026.2.Mm, GO biological process
Description: pyrimidine nucleotide biosynthetic process
Exact source: GO:0006221

Members (35):
Uck2, Nme4, Cmpk2, Dut, Tk1, Nme2, Ctps2, Dhodh, Rrm1, Dck, Cad, Dctd, Tyms, Uck1, Cda, Nme6, Uprt, Tbpl1, Ctps1, Upp2, Cdadc1, Upp1, Cmpk1, Slc4a7, Rrm2,
Shmt1, Dtymk, Uckl1, Nme9, Nme5, Umps, Nme7, Nme1, Nme3, Ak9
